Set: Hereditary sensory and autonomic neuropathy type 2 ORPHA:970
Species: Homo sapiens
Database: Enrichr library Orphanet Augmented 2021
Set type: genes associated with a disease
Resource: http://www.orphadata.org/

Genes (104):
- MAGI2 (membrane associated guanylate kinase, WW and PDZ domain containing 2)
- TNRC6A (trinucleotide repeat containing adaptor 6A)
- ITSN1 (intersectin 1)
- SNAP91 (synaptosome associated protein 91)
- CACNA1B (calcium voltage-gated channel subunit alpha1 B)
- ABI2 (abl interactor 2)
- RUFY3 (RUN and FYVE domain containing 3)
- PTPRD (protein tyrosine phosphatase receptor type D)
- MAP2 (microtubule associated protein 2)
- TTBK2 (tau tubulin kinase 2)
- WNK1 (WNK lysine deficient protein kinase 1)
- ZDHHC22 (zDHHC palmitoyltransferase 22)
- ADCYAP1R1 (ADCYAP receptor type I)
- SCN2A (sodium voltage-gated channel alpha subunit 2)
- SNAP25 (synaptosome associated protein 25)
- ATRNL1 (attractin like 1)
- TTC28 (tetratricopeptide repeat domain 28)
- KCNT2 (potassium sodium-activated channel subfamily T member 2)
- HECTD4 (HECT domain E3 ubiquitin protein ligase 4)
- SLC35F1 (solute carrier family 35 member F1)
- SPAG9 (sperm associated antigen 9)
- FMN2 (formin 2)
- GALNT13 (polypeptide N-acetylgalactosaminyltransferase 13)
- PHYHIPL (phytanoyl-CoA 2-hydroxylase interacting protein like)
- BSN (bassoon presynaptic cytomatrix protein)
- LRRTM3 (leucine rich repeat transmembrane neuronal 3)
- ADGRL3 (adhesion G protein-coupled receptor L3)
- MPDZ (multiple PDZ domain crumbs cell polarity complex component)
- SCN9A (sodium voltage-gated channel alpha subunit 9)
- EIF4G3 (eukaryotic translation initiation factor 4 gamma 3)
- ARHGAP35 (Rho GTPase activating protein 35)
- MYH10 (myosin heavy chain 10)
- TMEM151B (transmembrane protein 151B)
- TMEM179 (transmembrane protein 179)
- TAOK1 (TAO kinase 1)
- MAP1A (microtubule associated protein 1A)
- KIF5A (kinesin family member 5A)
- CDR1 (cerebellar degeneration related 1)
- INA (internexin neuronal intermediate filament protein alpha)
- TUBB2B (tubulin beta 2B class IIb)
- KIF1A (kinesin family member 1A)
- NDRG4 (NDRG family member 4)
- ASTN1 (astrotactin 1)
- NOVA1 (NOVA alternative splicing regulator 1)
- ST8SIA3 (ST8 alpha-N-acetyl-neuraminide alpha-2,8-sialyltransferase 3)
- GUCY1A2 (guanylate cyclase 1 soluble subunit alpha 2)
- ERC1 (ELKS/RAB6-interacting/CAST family member 1)
- NFASC (neurofascin)
- WNK3 (WNK lysine deficient protein kinase 3)
- KCNC1 (potassium voltage-gated channel subfamily C member 1)
- MACF1 (microtubule actin crosslinking factor 1)
- CLASP1 (cytoplasmic linker associated protein 1)
- ERC2 (ELKS/RAB6-interacting/CAST family member 2)
- TTLL7 (tubulin tyrosine ligase like 7)
- TUB (TUB bipartite transcription factor)
- LSAMP (limbic system associated membrane protein)
- FAT3 (FAT atypical cadherin 3)
- CLVS2 (clavesin 2)
- AFF4 (ALF transcription elongation factor 4)
- KIDINS220 (kinase D interacting substrate 220)
- PREPL (prolyl endopeptidase like)
- SCN8A (sodium voltage-gated channel alpha subunit 8)
- ADCY1 (adenylate cyclase 1)
- GAP43 (growth associated protein 43)
- ANK2 (ankyrin 2)
- ASXL3 (ASXL transcriptional regulator 3)
- ZFHX4 (zinc finger homeobox 4)
- APC (APC regulator of Wnt signaling pathway)
- ROBO2 (roundabout guidance receptor 2)
- PURG (purine rich element binding protein G)
- PLPPR4 (phospholipid phosphatase related 4)
- RETREG1 (reticulophagy regulator 1)
- GRIA2 (glutamate ionotropic receptor AMPA type subunit 2)
- LRCH2 (leucine rich repeats and calponin homology domain containing 2)
- KIF1B (kinesin family member 1B)
- DCLK1 (doublecortin like kinase 1)
- DYNC1H1 (dynein cytoplasmic 1 heavy chain 1)
- YLPM1 (YLP motif containing 1)
- MAP1B (microtubule associated protein 1B)
- CSRNP3 (cysteine and serine rich nuclear protein 3)
- PTPRS (protein tyrosine phosphatase receptor type S)
- ARHGAP21 (Rho GTPase activating protein 21)
- CNTN2 (contactin 2)
- NBEA (neurobeachin)
- DST (dystonin)
- NF1 (neurofibromin 1)
- GDAP1L1 (ganglioside induced differentiation associated protein 1 like 1)
- TP53BP1 (tumor protein p53 binding protein 1)
- BPTF (bromodomain PHD finger transcription factor)
- ANKRD17 (ankyrin repeat domain 17)
- CLASP2 (cytoplasmic linker associated protein 2)
- NCAN (neurocan)
- HUWE1 (HECT, UBA and WWE domain containing E3 ubiquitin protein ligase 1)
- PPFIA2 (PPFI scaffold protein A2)
- NACAD (NAC alpha domain containing)
- ADGRB3 (adhesion G protein-coupled receptor B3)
- ATXN2 (ataxin 2)
- DZIP1 (DAZ interacting zinc finger protein 1)
- TNKS (tankyrase)
- HERC2 (HECT and RLD domain containing E3 ubiquitin protein ligase 2)
- ALS2 (alsin Rho guanine nucleotide exchange factor ALS2)
- NLGN1 (neuroligin 1)
- CRMP1 (collapsin response mediator protein 1)
- NRXN1 (neurexin 1)
